Organism: Mus musculus
Source: Gene Ontology annotations
Aspect: biological process
Further genes annotated only to more specific terms: 1151
Evidence codes: IEA electronic annotation; ISO sequence orthology

Genes annotated directly (2):
- Aqp3 (aquaporin 3): involved in, IEA; ISO
- Prkdc (protein kinase, DNA activated, catalytic polypeptide): involved in, ISO; IEA

Genes annotated directly: involved in, IEA (13):
- C3ar1 (complement component 3a receptor 1)
- Cd80 (CD80 antigen)
- Csf1 (colony stimulating factor 1 (macrophage))
- Il1r1 (interleukin 1 receptor, type I)
- Il1rl1 (interleukin 1 receptor-like 1)
- Il1rl2 (interleukin 1 receptor-like 2)
- Irak3 (interleukin-1 receptor-associated kinase 3)
- Itch (itchy, E3 ubiquitin protein ligase)
- Rasgrp1 (RAS guanyl releasing protein 1)
- Rigi (RNA sensor RIG-I)
- Thbs1 (thrombospondin 1)
- Tyrobp (TYRO protein tyrosine kinase binding protein)
- Xrcc6 (X-ray repair cross complementing 6)

GO term: positive regulation of immune system process
Any process that activates or increases the frequency, rate, or extent of an immune system process.
Identifier: GO:0002684
Synonyms: up regulation of immune system process; up-regulation of immune system process; upregulation of immune system process
Parent terms: is a regulation of immune system process; is a positive regulation of biological process
Regulates: positively regulates immune system process
Child terms with annotated genes: positive regulation of antigen processing and presentation (12); positive regulation of tolerance induction (9); positive regulation of leukocyte migration (169); positive regulation of leukocyte activation (375); positive regulation of immune effector process (291); positive regulation of neutrophil apoptotic process (5); positive regulation of immune response (790); positive regulation of activation-induced cell death of T cells (2); positive regulation of hemopoiesis (220)
